response to carbon starvation
Escherichia coli K-12, Gene Ontology annotations

Any process that results in a change in state or activity of a cell or an organism (in terms of movement, secretion, enzyme production, gene expression, etc.) as a result of a starvation stimulus, deprivation of a carbon source.

Identifier: GO:0090549
Parent terms: is a response to starvation
Aspect: biological process
Evidence codes: EXP inferred from experiment; IEP expression pattern

Genes annotated directly (3):
- gabP (4-aminobutanoate:H(+) symporter): acts upstream of or within, IEP PMID:12446648
- glaH (glutarate dioxygenase GlaH): acts upstream of or within, IEP PMID:9512707
- sanA (DUF218 domain-containing protein SanA): acts upstream of or within, EXP PMID:27821607
